Organism: Mus musculus
Source: TFLink, small- and large-scale evidence (part 1 of 4)

Targets (11269):
1110004F10Rik, 1600014C23Rik, 1700001K19Rik, 1700001O22Rik, 1700003F12Rik, 1700009N14Rik, 1700018B08Rik, 1700020A23Rik, 1700020N01Rik, 1700025B11Rik, 1700029F12Rik, 1700056E22Rik, 1700064H15Rik, 1700067P10Rik, 1700069L16Rik, 1700128F08Rik, 1810024B03Rik, 1810062G17Rik, 1810065E05Rik, 2010109A12Rik, 2200002D01Rik, 2210016L21Rik, 2210418O10Rik, 2310022A10Rik, 2310033P09Rik,
2310057M21Rik, 2410002F23Rik, 2410137M14Rik, 2610028H24Rik, 2610318N02Rik, 2700049A03Rik, 2810021J22Rik, 3110001I22Rik, 3110070M22Rik, 3425401B19Rik, 3830408C21Rik, 4833439L19Rik, 4921513I03Rik, 4930407I10Rik, 4930408O17Rik, 4930447A16Rik, 4930447C04Rik, 4930503B20Rik, 4930518I15Rik, 4930519P11Rik, 4930524J08Rik, 4930555F03Rik, 4930556J24Rik, 4930558K02Rik, 4930579F01Rik,
4930595D18Rik, 4931422A03Rik, 4933406P04Rik, 4933424G06Rik, 4933430I17Rik, 5730596B20Rik, 6030498E09Rik, 6330409D20Rik, 6430548M08Rik, 6430550D23Rik, 6820408C15Rik, 7530416G11Rik, 9130213A22Rik, 9130230L23Rik, 9330159F19Rik, 9430015G10Rik, 9430097D07Rik, 9530002B09Rik, 9530068E07Rik, A130057D12Rik, A330017A19Rik, A530016L24Rik, A530084C06Rik, A630010A05Rik, A630023A22Rik,
A630095N17Rik, A730015C16Rik, A730049H05Rik, A730061H03Rik, A830005F24Rik, A830031A19Rik, A930003A15Rik, A930009A15Rik, AA474408, Aaas, Aacs, Aadat, Aagab, Aak1, Aamdc, Aamp, Aanat, Aar2, Aars1, Aarsd1, Aasdh, Aasdhppt, Aatf, Aatk, Abat,
Abca1, Abca16, Abca17, Abca3, Abca4, Abca7, Abca8a, Abcb10, Abcb1a, Abcb1b, Abcb4, Abcb6, Abcb8, Abcb9, Abcc1, Abcc10, Abcc2, Abcc3, Abcc4, Abcc5, Abcc9, Abcd1, Abcd3, Abcd4, Abce1,
Abcf2, Abcf3, Abcg2, Abcg4, Abhd10, Abhd11, Abhd12, Abhd13, Abhd14a, Abhd14b, Abhd15, Abhd16a, Abhd16b, Abhd17a, Abhd17b, Abhd17c, Abhd18, Abhd2, Abhd4, Abhd5, Abhd6, Abi1, Abi3, Abi3bp, Abitram,
Abl1, Ablim1, Ablim2, Abr, Abraxas1, Abraxas2, Abt1, Abtb1, Abtb3, Acaa1a, Acaa1b, Acaa2, Acaca, Acacb, Acad10, Acad11, Acad12, Acad8, Acad9, Acadm, Acads, Acadsb, Acadvl, Acap2, Acap3,
Acat1, Acat2, Acbd3, Acbd4, Acbd5, Acbd6, Accsl, Ace, Acer2, Acer3, Ache, Acin1, Ackr1, Acly, Acmsd, Acnat1, Aco1, Aco2, Acod1, Acot1, Acot11, Acot12, Acot13, Acot2, Acot4,
Acot5, Acot6, Acot7, Acot8, Acot9, Acox1, Acox2, Acox3, Acp2, Acp5, Acp6, Acrbp, Acsf2, Acsl1, Acsl3, Acsl4, Acsl6, Acsm1, Acsm2, Acsm3, Acss1, Acss2, Acta1, Actb, Acte1,
Actg1, Actg2, Actl6a, Actl9, Actn3, Actn4, Actr10, Actr1a, Actr1b, Actr2, Actr3, Actr6, Actrt2, Actrt3, Acvr1b, Acvrl1, Acy1, Acy3, Acyp1, Ada, Adad1, Adad2, Adam10, Adam11, Adam12,
Adam15, Adam17, Adam18, Adam1b, Adam23, Adam26b, Adam28, Adam32, Adam33, Adam34, Adam8, Adam9, Adamts1, Adamts10, Adamts17, Adamts2, Adamts3, Adamts6, Adamts8, Adamtsl1, Adamtsl2, Adamtsl5, Adap1, Adarb1, Adarb2,
Adat1, Adat3, Adck1, Adcy10, Adcy3, Adcy6, Adcy7, Adcy8, Adcy9, Add1, Add2, Adgra1, Adgra2, Adgra3, Adgrb1, Adgrb2, Adgrb3, Adgre4, Adgre5, Adgrf3, Adgrg1, Adgrg3, Adgrg5, Adgrl1, Adgrl2,
Adgrl3, Adgrl4, Adgrv1, Adh1, Adh5, Adh6b, Adipor1, Adk, Adm, Adm2, Adnp, Adnp2, Ado, Adora2a, Adora2b, Adpgk, Adprh, Adprhl1, Adprm, Adprs, Adra1d, Adra2c, Adrb1, Adrb2, Adrm1,
Adsl, Adss1, Adss2, Adtrp, Aebp1, Aebp2, Aen, AF067061, Afap1, Afdn, Aff1, Aff4, Afg1l, Afg2a, Afg3l1, Afg3l2, Afmid, Afp, Aftph, Agap1, Agap2, Agap3, Agbl2, Agbl3, Agbl5,
Agfg1, Agfg2, Aggf1, Agk, Agl, Agmat, Agmo, Ago1, Ago2, Ago3, Agpat1, Agpat2, Agpat3, Agpat4, Agpat5, Agps, Agrn, Agrp, Agt, Agtpbp1, Ahctf1, Ahcy, Ahcyl1, Ahcyl2, Ahdc1,
Ahi1, Ahnak, Ahnak2, Ahrr, Ahsa1, Ahsa2, Ahsg, AI854703, Aida, Aif1, Aif1l, Aifm2, Aim2, Aimp1, Aimp2, Aire, Ajap1, Ajuba, Ak1, Ak3, Ak6, Ak8, Ak9, Akap1, Akap10,
Akap11, Akap13, Akap6, Akap7, Akap8, Akap8l, Akap9, Akip1, Akirin1, Akirin2, Akna, Aknad1, Akp3, Akr1a1, Akr1b1, Akr1b10, Akr1b7, Akr1b8, Akr1c19, Akr1cl, Akt1, Akt1s1, Akt2, Akt3, Aktip,
Alad, Alas1, Alcam, Aldh16a1, Aldh1a2, Aldh1a3, Aldh1b1, Aldh1l1, Aldh1l2, Aldh3a2, Aldh3b1, Aldh3b3, Aldh4a1, Aldh6a1, Aldh7a1, Aldh8a1, Aldh9a1, Aldoa, Aldoc, Alg1, Alg10, Alg11, Alg12, Alg14, Alg2,
Alg3, Alg5, Alg8, Alg9, Alkbh1, Alkbh3, Alkbh4, Alkbh5, Alkbh6, Alkbh7, Alox12, Alox12e, Alox5, Alox5ap, Alox8, Aloxe3, Alpi, Alpk1, Alpk2, Alpk3, Alpl, Als2, Als2cl, Alx1, Alyref,
Alyref2, Amacr, Ambn, Amd1, Amdhd1, Amdhd2, Amfr, Amh, Amhr2, Amigo1, Amigo2, Ammecr1l, Amn1, Amot, Amotl1, Amotl2, Ampd2, Ampd3, Amph, Amz1, Amz2, Anapc1, Anapc10, Anapc11, Anapc13,
Anapc15, Anapc16, Anapc2, Anapc4, Anapc5, Anapc7, Ang, Angel1, Angel2, Angpt1, Angpt4, Angptl8, Ank, Ank1, Ank2, Ank3, Ankdd1b, Ankfy1, Ankhd1, Ankib1, Ankle1, Ankle2, Ankmy2, Ankra2, Ankrd10,
Ankrd11, Ankrd12, Ankrd13a, Ankrd13b, Ankrd13c, Ankrd16, Ankrd17, Ankrd2, Ankrd23, Ankrd24, Ankrd26, Ankrd27, Ankrd28, Ankrd29, Ankrd33, Ankrd33b, Ankrd34c, Ankrd37, Ankrd39, Ankrd40, Ankrd42, Ankrd44, Ankrd45, Ankrd46, Ankrd48,
Ankrd50, Ankrd52, Ankrd53, Ankrd54, Ankrd55, Ankrd6, Ankrd61, Ankrd66, Ankrd9, Anks1, Anks3, Ankzf1, Anln, Ano2, Ano4, Ano6, Ano7, Anp32a, Anp32b, Anp32e, Anpep, Antkmt, Anxa11, Anxa2, Anxa2r2,
Anxa3, Anxa4, Anxa5, Anxa6, Anxa9, Aoah, Aoc1, Aox2, Ap1ar, Ap1b1, Ap1g1, Ap1g2, Ap1m1, Ap1s2, Ap2a1, Ap2a2, Ap2b1, Ap2m1, Ap2s1, Ap3b1, Ap3b2, Ap3d1, Ap3m1, Ap3m2, Ap3s1,
Ap3s2, Ap4e1, Ap4m1, Ap5b1, Ap5m1, Ap5s1, Ap5z1, Apaf1, Apbb1, Apbb1ip, Apbb2, Apbb3, Apc, Apc2, Apcdd1, Apeh, Apela, Apex1, Aph1a, Aph1b, Aph1c, Api5, Apip, Aplnr, Aplp2,
Apmap, Apoa5, Apobec3, Apobr, Apoc2, Apoc4, Apoe, Apoh, Apol6, Apol8, Apold1, Apon, App, Appbp2, Appl1, Appl2, Aprt, Aptx, Aqp1, Aqp11, Aqp12, Aqp3, Aqp7, Aqp8, Aqp9,
Aqr, Araf, Arap1, Arap3, Arb2a, Arcn1, Arel1, Arf1, Arf2, Arf3, Arf4, Arf6, Arfgap1, Arfgap2, Arfgef1, Arfgef2, Arfip1, Arfip2, Arfrp1, Arglu1, Arhgap1, Arhgap10, Arhgap11a, Arhgap12, Arhgap15,
Arhgap17, Arhgap18, Arhgap20, Arhgap21, Arhgap22, Arhgap23, Arhgap24, Arhgap25, Arhgap26, Arhgap27, Arhgap29, Arhgap30, Arhgap32, Arhgap33, Arhgap35, Arhgap39, Arhgap4, Arhgap42, Arhgap44, Arhgap45, Arhgap6, Arhgdia, Arhgdib, Arhgdig, Arhgef1,
Arhgef10l, Arhgef11, Arhgef12, Arhgef15, Arhgef16, Arhgef18, Arhgef19, Arhgef2, Arhgef25, Arhgef26, Arhgef3, Arhgef37, Arhgef39, Arhgef40, Arhgef5, Arhgef6, Arhgef7, Arid1a, Arid1b, Arid2, Arid3b, Arid3c, Arid4a, Arid4b, Arid5a,
Arih1, Arih2, Ark2c, Arl1, Arl10, Arl14ep, Arl15, Arl16, Arl2bp, Arl3, Arl4a, Arl4c, Arl4d, Arl5a, Arl5b, Arl5c, Arl6ip1, Arl6ip5, Arl6ip6, Arl8a, Arl8b, Armc1, Armc10, Armc12, Armc2,
Armc5, Armc6, Armc7, Armc8, Armc9, Armcx2, Arnt, Arpc1a, Arpc1b, Arpc2, Arpc3, Arpc4, Arpc5, Arpc5l, Arpin, Arpp19, Arpp21, Arr3, Arrb1, Arrb2, Arrdc1, Arrdc2, Arrdc3, Arrdc4, Arrdc5,
Arsa, Arsg, Art1, Art3, Art4, Art5, Artn, Arv1, Arvcf, Asah1, Asap1, Asb1, Asb10, Asb14, Asb16, Asb2, Asb3, Asb5, Asb6, Asb7, Asb8, Ascc1, Ascc2, Ascc3, Ascl3,
Asf1a, Asgr2, Ash1l, Ash2l, Asic3, Asic4, Asl, Asns, Asnsd1, Aspdh, Asph, Asphd1, Asphd2, Aspscr1, Asrgl1, Ass1, Aste1, Astn1, Asxl2, Asxl3, Asz1, Atad1, Atad2, Atad2b, Atad3a,
Atad5, Ate1, Atf1, Atf2, Atf3, Atf5, Atf6, Atf6b, Atf7, Atf7ip, Atg10, Atg101, Atg12, Atg13, Atg14, Atg16l1, Atg16l2, Atg2b, Atg4b, Atg4c, Atg4d, Atg5, Atg7, Atg9a, Atg9b,
Atic, Atl1, Atl2, Atl3, Atmin, Atn1, Atoh7, Atosa, Atosb, Atox1, Atp10a, Atp10d, Atp11a, Atp11b, Atp11c, Atp13a1, Atp13a2, Atp13a3, Atp13a4, Atp13a5, Atp1a1, Atp1a2, Atp1a3, Atp1b1, Atp1b2,
Atp1b3, Atp23, Atp2a1, Atp2a2, Atp2b1, Atp2b2, Atp2b4, Atp2c1, Atp4a, Atp5f1a, Atp5f1b, Atp5f1c, Atp5f1d, Atp5f1e, Atp5if1, Atp5mc1, Atp5mc2, Atp5mc3, Atp5me, Atp5mf, Atp5mj, Atp5pb, Atp5pd, Atp5pf, Atp6ap1,
Atp6v0a1, Atp6v0a2, Atp6v0b, Atp6v0c, Atp6v0d1, Atp6v0e, Atp6v1a, Atp6v1b2, Atp6v1c1, Atp6v1d, Atp6v1f, Atp6v1g2, Atp6v1h, Atp7a, Atp7b, Atp8a1, Atp8a2, Atp8b2, Atp8b3, Atp8b4, Atp8b5, Atp9b, Atpaf1, Atpaf2, Atpsckmt,
Atraid, Atrip, Atrn, Atrnl1, Atrx, Atxn1, Atxn10, Atxn1l, Atxn2, Atxn2l, Atxn3, Atxn7l1, Atxn7l2, Atxn7l3, Atxn7l3b, AU040320, AU041133, Aup1, Aurka, Aurkaip1, Aurkb, Auts2, Avpr1b, AW554918, Axdnd1,
Axin1, Axin2, Axl, AY761185, Azgp1, Azi2, Azin1, B2m, B3galnt2, B3galt4, B3galt5, B3galt6, B3gat1, B3gat3, B3gnt2, B3gnt4, B3gnt7, B3gnt8, B3gnt9, B4galnt2, B4galnt3, B4galt2, B4galt3, B4galt5, B4galt7,
B4gat1, B9d1, B9d2, Baalc, Babam1, Babam2, Bace1, Bach1, Bach2, Bad, Bag1, Bag2, Bag3, Bag4, Bag5, Bag6, Bahcc1, Baiap2, Baiap3, Bak1, Banf1, Bank1, Banp, Bap1, Bard1,
Basp1, Batf2, Bax, Baz1a, Baz1b, Baz2a, Baz2b, Bbc3, Bbip1, Bbof1, Bbs1, Bbs10, Bbs4, Bbs9, BC024978, BC025920, BC034090, BC035044, BC048562, BC048679, BC049762, BC051142, BC053393, Bcan, Bcar3,
Bcas1, Bcas2, Bcas3, Bcat1, Bcat2, Bccip, Bckdha, Bckdhb, Bcl10, Bcl2, Bcl2l1, Bcl2l10, Bcl2l11, Bcl2l12, Bcl2l14, Bcl2l15, Bcl2l2, Bcl3, Bcl6, Bcl6b, Bcl7a, Bcl7b, Bcl7c, Bcl9, Bcl9l,
Bclaf1, Bclaf3, Bcor, Bcorl1, Bcr, Bdh2, Bdkrb1, Bdnf, Bdp1, Becn1, Bend6, Best1, Best2, Bet1, Bex6, Bfar, Bfsp1, Bfsp2, Bglap, Bhlha15, Bhlhe40, Bhlhe41, Bhmt, Bicc1, Bicd1,
Bicd2, Bicdl1, Bicra, Bid, Bin2, Birc2, Birc3, Birc5, Birc6, Bivm, Blcap, Blk, Blm, Blmh, Bloc1s1, Bloc1s2, Bloc1s3, Bloc1s4, Bloc1s5, Bloc1s6, Bltp1, Bltp3b, Blvra, Blvrb, Blzf1,
Bmal1, Bmf, Bmi1, Bmp1, Bmp2k, Bmp7, Bmper, Bmpr1a, Bmpr1b, Bms1, Bnc2, Bnip1, Bnip2, Bnip3, Bnip3l, Bnipl, Bod1, Bod1l, Bok, Bola1, Bola2, Bola3, Boll, Bop1, Bora,
Borcs5, Borcs6, Borcs7, Borcs8, Bpgm, Bpifa1, Bpifa5, Bpifa6, Bpifb4, Bpnt1, Bpnt2, Bptf, Brap, Brat1, Brca1, Brca2, Brcc3, Brd1, Brd10, Brd2, Brd3, Brd4, Brd7, Brd8, Brd9,
Brf1, Bri3, Bri3bp, Brinp1, Brinp2, Brip1, Brix1, Brk1, Brme1, Brms1, Brms1l, Brox, Brpf1, Brpf3, Brsk1, Brsk2, Brwd1, Bscl2, Bsdc1, Bsg, Bst1, Bst2, Btaf1, Btbd1, Btbd10,
Btbd17, Btbd19, Btbd2, Btbd3, Btbd7, Btbd8, Btbd9, Btf3, Btf3l4, Btg1, Btg2, Btg3, Btg4, Btla, Btn2a2, Btnl10, Btnl9, Btrc, Bud13, Bud23, Bud31, Bysl, Bzw1, Bzw2, C130032M10Rik,
C130050O18Rik, C1d, C1galt1, C1galt1c1, C1qc, C1qtnf12, C1qtnf4, C1qtnf5, C1qtnf6, C1ra, C2cd2, C2cd2l, C2cd3, C2cd4a, C2cd4c, C2cd5, C3, C3ar1, C4b, C5ar1, C5ar2, C7, C730034F03Rik, C8g, C9,
Ca1, Ca11, Ca12, Ca14, Ca2, Ca7, Ca8, Ca9, Caap1, Cab39, Cab39l, Cabin1, Cables2, Cabp1, Cabp4, Cabyr, Cacfd1, Cachd1, Cacna1a, Cacna1b, Cacna1c, Cacna1g, Cacna1h, Cacna1s, Cacna2d2,
Cacna2d4, Cacnb3, Cacnb4, Cacng2, Cacng3, Cacng4, Cacul1, Cacybp, Cad, Cadm1, Cadm3, Cadm4, Cadps2, Cage1, Calcoco1, Calcrl, Cald1, Calhm2, Calhm3, Calhm4, Calhm5, Calm1, Calm2, Calm3, Calm4,
Calm5, Calml3, Calml4, Calr, Calr3, Calu, Caly, Camk1, Camk1d, Camk2a, Camk2b, Camk2d, Camk2g, Camk4, Camkk1, Camkv, Caml, Camsap1, Camsap2, Camsap3, Camta1, Cand1, Cant1, Canx, Cap1,
Cap2, Capn1, Capn10, Capn15, Capn2, Capn3, Capn5, Capn7, Capn9, Capns1, Caprin1, Caprin2, Capstert, Capza1, Capza2, Capzb, Card10, Card11, Card14, Card19, Card6, Card9, Carf, Carhsp1, Carinh,
Carm1, Carmil1, Carnmt1, Cars1, Casc3, Casd1, Caskin2, Casp2, Casp3, Casp8ap2, Casp9, Casq2, Casr, Cass4, Cast, Castor2, Cat, Catsper1, Catsper2, Catsperb, Catsperg1, Catsperg2, Catsperh, Cav1, Cbarp,
Cbfa2t2, Cbfa2t3, Cbfb, Cblb, Cblc, Cblif, Cbll1, Cbln2, Cbln3, Cbln4, Cbr2, Cbs, Cbx1, Cbx2, Cbx4, Cbx5, Cbx7, Cbx8, Cby1, Cc2d1a, Cc2d1b, Ccar1, Ccar2, Ccbe1, Ccdc102a,
Ccdc107, Ccdc117, Ccdc12, Ccdc120, Ccdc121, Ccdc121rt3, Ccdc124, Ccdc127, Ccdc134, Ccdc136, Ccdc137, Ccdc141, Ccdc146, Ccdc148, Ccdc15, Ccdc150, Ccdc152, Ccdc154, Ccdc157, Ccdc163, Ccdc169, Ccdc17, Ccdc170, Ccdc171, Ccdc174,
Ccdc182, Ccdc186, Ccdc191, Ccdc200, Ccdc201, Ccdc24, Ccdc25, Ccdc28b, Ccdc30, Ccdc33, Ccdc34, Ccdc38, Ccdc39, Ccdc40, Ccdc42, Ccdc43, Ccdc47, Ccdc50, Ccdc51, Ccdc57, Ccdc59, Ccdc6, Ccdc60, Ccdc62, Ccdc63,
Ccdc66, Ccdc68, Ccdc71, Ccdc73, Ccdc74a, Ccdc77, Ccdc85a, Ccdc85b, Ccdc85c, Ccdc86, Ccdc87, Ccdc88a, Ccdc88b, Ccdc88c, Ccdc9, Ccdc90b, Ccdc92, Ccdc93, Ccdc97, Cchcr1, Ccl1, Ccl11, Ccl2, Ccl20, Ccl22,
Ccl25, Ccl4, Ccl5, Ccl9, Ccm2, Ccn1, Ccn3, Ccn4, Ccna1, Ccna2, Ccnb2, Ccnc, Ccnd1, Ccnd2, Ccnd3, Ccndbp1, Ccne1, Ccnf, Ccng1, Ccng2, Ccnh, Ccni, Ccnj, Ccnk, Ccnl1,
Ccnl2, Ccno, Ccnq, Ccnt1, Ccnt2, Ccny, Ccnyl1, Ccp110, Ccpg1, Ccr1, Ccr2, Ccr5, Ccr7, Ccr9, Ccrl2, Ccs, Ccsap, Ccser1, Ccser2, Cct2, Cct3, Cct4, Cct5, Cct6b, Cct7,
Cct8, Cct8l1, Ccz1, Cd109, Cd14, Cd151, Cd160, Cd164, Cd180, Cd200r1, Cd200r1l, Cd200r3, Cd200r4, Cd207, Cd209b, Cd22, Cd244a, Cd248, Cd24a, Cd274, Cd276, Cd28, Cd2ap, Cd300a, Cd300c,
Cd300lb, Cd300lf, Cd33, Cd37, Cd3g, Cd40, Cd47, Cd53, Cd55, Cd59b, Cd6, Cd63, Cd69, Cd74, Cd79a, Cd81, Cd82, Cd86, Cd93, Cd96, Cda, Cdadc1, Cdan1, Cdc123, Cdc14a,
Cdc14b, Cdc16, Cdc20, Cdc23, Cdc25a, Cdc25b, Cdc26, Cdc27, Cdc34, Cdc37l1, Cdc40, Cdc42, Cdc42bpa, Cdc42bpg, Cdc42ep2, Cdc42ep3, Cdc42ep4, Cdc42ep5, Cdc42se1, Cdc42se2, Cdc6, Cdc7, Cdca2, Cdca3, Cdca4,
Cdca5, Cdca7, Cdca7l, Cdca8, Cdcp1, Cdcp2, Cdh1, Cdh11, Cdh13, Cdh17, Cdh2, Cdh24, Cdh3, Cdh4, Cdh5, Cdh7, Cdh8, Cdhr4, Cdhr5, Cdin1, Cdipt, Cdiptos, Cdk1, Cdk10, Cdk11b,
Cdk12, Cdk13, Cdk16, Cdk17, Cdk18, Cdk2, Cdk20, Cdk2ap1, Cdk2ap2, Cdk4, Cdk5, Cdk5r2, Cdk5rap1, Cdk5rap2, Cdk5rap3, Cdk8, Cdk9, Cdkl2, Cdkl3, Cdkn1a, Cdkn2a, Cdkn2aip, Cdkn2d, Cdkn3, Cdnf,
Cdon, Cdpf1, Cdr2, Cds1, Cds2, Cdt1, Cdv3, Cdyl, Ceacam1, Ceacam18, Ceacam2, Ceacam20, Ceacam3, Cebpb, Cebpd, Cebpg, Cebpz, Cebpzos, Cecr2, Cela1, Cela3b, Celf1, Celf2, Celf3, Celf6,
Celsr2, Celsr3, Cemip2, Cenatac, Cenpe, Cenpf, Cenpk, Cenpl, Cenpn, Cenpo, Cenpp, Cenpt, Cenpu, Cenpv, Cenpw, Cenpx, Cep104, Cep112, Cep120, Cep126, Cep128, Cep131, Cep152, Cep162, Cep164,
Cep170, Cep170b, Cep19, Cep192, Cep250, Cep290, Cep295, Cep350, Cep41, Cep44, Cep55, Cep57, Cep57l1, Cep63, Cep70, Cep72, Cep76, Cep83, Cep85, Cep85l, Cep95, Cep97, Cer1, Cers2, Cers5,
Cers6, Cert1, Ces1a, Ces1b, Ces1f, Ces1g, Ces2g, Cetn3, Cfap100, Cfap126, Cfap144, Cfap157, Cfap184, Cfap20, Cfap20dc, Cfap210, Cfap221, Cfap251, Cfap263, Cfap298, Cfap299, Cfap36, Cfap410, Cfap44, Cfap45,
Cfap46, Cfap52, Cfap53, Cfap54, Cfap57, Cfap69, Cfap70, Cfap91, Cfap97, Cfap97d1, Cfc1, Cfd, Cfh, Cfi, Cfl1, Cflar, Cfp, Cgas, Cggbp1, Cgrrf1, Ch25h, Chac1, Chac2, Chaf1a, Chaf1b,
Champ1, Chchd1, Chchd2, Chchd2l2, Chchd3, Chchd4, Chchd5, Chchd7, Chd1, Chd1l, Chd2, Chd3, Chd4, Chd6, Chd7, Chd8, Chd9, Chdh, Chek1, Chek2, Cherp, Chfr, Chia1, Chid1, Chil3,
Chil5, Chit1, Chka, Chkb, Chl1, Chmp1a, Chmp2a, Chmp2b, Chmp3, Chmp4b, Chmp4c, Chmp5, Chmp6, Chmp7, Chn1, Chn2, Chodl, Chordc1, Chp1, Chpf2, Chrm2, Chrm3, Chrna4, Chst10, Chst11,
Chst12, Chst14, Chst15, Chst5, Chst9, Chsy1, Chsy3, Chtf18, Chtf8, Chtop, Chuk, Churc1, Ciao1, Ciao2a, Ciao3, Ciapin1, Ciart, Cib1, Cibar1, Cibar2, Cic, Cidea, Cilk1, Cilp2, Cimap1b,
Cimap1c, Cimap2, Cimip2b, Cimip5, Cinp, Cip2a, Cipc, Cirbp, Cirsr, Cisd1, Cisd2, Cisd3, Cish, Cit, Cited2, Cited4, Ciz1, Ckap2, Ckap2l, Ckap4, Ckap5, Ckb, Cklf, Ckm, Ckmt1,
Cks2, Clasrp, Clca1, Clca2, Clca3a1, Clca3a2, Clca4b, Clcc1, Clcn2, Clcn3, Clcn4, Clcn5, Clcn6, Clcn7, Cldn13, Cldn17, Cldn18, Cldn3, Cldn34c1, Cldn7, Clec10a, Clec11a, Clec12a, Clec16a, Clec18a,
Clec2d, Clec4a1, Clec4b1, Clec4f, Clec4g, Clec4n, Clgn, Clhc1, Clic1, Clic4, Clint1, Clip1, Clip2, Clk1, Clk2, Clk4, Clmp, Cln3, Cln6, Cln8, Clnk, Clns1a, Clock, Clpb, Clpp,
Clps, Clptm1, Clptm1l, Clpx, Clrn1, Clspn, Clstn2, Clstn3, Clta, Cltc, Clu, Cluh, Clvs1, Clvs2, Clybl, Cmah, Cmas, Cmc1, Cmc2, Cmc4, Cmip, Cmklr1, Cmpk1, Cmpk2, Cmss1,
Cmtm6, Cmtm7, Cmtr1, Cmtr2, Cnbd2, Cnbp, Cnep1r1, Cnfn, Cnga1, Cngb1, Cnih2, Cnih3, Cnih4, Cnksr1, Cnksr3, Cnn2, Cnn3, Cnnm2, Cnnm3, Cnnm4, Cnot10, Cnot11, Cnot12, Cnot2, Cnot3,
Cnot4, Cnot6, Cnot6l, Cnot7, Cnot8, Cnppd1, Cnpy1, Cnpy3, Cnpy4, Cnr2, Cnrip1, Cnst, Cntd1, Cntfr, Cntln, Cntn2, Cntn4, Cntnap4, Cntrl, Cntrob, Coa3, Coa4, Coa5, Coa6, Coa7,
Coa8, Coasy, Cobl, Cobll1, Cog1, Cog2, Cog3, Cog4, Cog5, Cog6, Cog7, Cog8, Col10a1, Col11a1, Col11a2, Col14a1, Col15a1, Col16a1, Col18a1, Col1a1, Col20a1, Col22a1, Col25a1, Col2a1, Col3a1,
Col4a1, Col4a2, Col4a3, Col4a4, Col5a1, Col6a3, Col7a1, Col9a1, Col9a2, Col9a3, Colec11, Colq, Commd1, Commd10, Commd1b, Commd2, Commd3, Commd5, Commd6, Commd7, Commd9, Comp, Comtd1, Cop1, Copa,
Copb1, Copb2, Cope, Copg1, Copg2, Cops2, Cops3, Cops4, Cops5, Cops6, Cops7a, Cops7b, Cops8, Cops9, Copz1, Copz2, Coq10b, Coq2, Coq4, Coq5, Coq6, Coq8a, Coq8b, Coq9, Coro1a,
Coro1c, Coro2a, Coro2b, Coro6, Coro7, Cotl1, Cox10, Cox11, Cox14, Cox15, Cox16, Cox17, Cox18, Cox19, Cox20, Cox4i1, Cox5a, Cox5b, Cox5b-ps, Cox6a1, Cox6b2, Cox6c, Cox7a1, Cox7a2, Cox8a,
Coxfa4, Coxfa4l2, Coxfa4l3, Cp, Cpa1, Cpa2, Cpa3, Cpa5, Cpa6, Cpap, Cpb1, Cpd, Cpeb1, Cpeb2, Cpeb3, Cped1, Cplane1, Cplane2, Cplx2, Cplx3, Cpm, Cpn1, Cpne1, Cpne2, Cpne4,
Cpne5, Cpne6, Cpne7, Cpne8, Cpox, Cpped1, Cpsf1, Cpsf2, Cpsf4, Cpsf4l, Cpsf6, Cpt1b, Cpt1c, Cpt2, Cptp, Cr1l, Cr2, Crabp2, Cracr2a, Cracr2b, Cradd, Cramp1, Crat, Crb3, Crbn,
Crcp, Creb1, Creb3, Creb3l2, Creb3l3, Crebrf, Crebzf, Creg1, Creld1, Creld2, Crem, Crhr2, Crip2, Cript, Crisp1, Crisp2, Crk, Crlf1, Crlf2, Crlf3, Crls1, Crmp1, Crnn, Crocc, Crot,
Crtap, Crtc1, Crtc2, Crtc3, Crx, Crxos, Cry2, Cryaa, Cryba2, Cryba4, Crybb1, Crybg2, Cryl1, Cryzl1, Cs, Csad, Csde1, Cse1l, Csf1, Csf2ra, Csf2rb, Csf2rb2, Csgalnact1, Csgalnact2, Csk,
Csmd1, Csmd2, Csmd3, Csn1s2a, Csn3, Csnk1d, Csnk1e, Csnk1g1, Csnk1g2, Csnk2a1, Csnk2a2, Cspg4b, Cspg5, Cspp1, Csrnp1, Csrnp2, Csrnp3, Csrp1, Csrp2, Cst11, Cst3, Cst7, Cst9, Cstad, Cstb,
Cstdc1, Cstdc2, Cstf1, Cstf2, Cstf3, Ct55, Ctbp1, Ctbp2, Ctbs, Ctc1, Ctcf, Ctcfl, Ctdnep1, Ctdp1, Ctdsp1, Ctdsp2, Ctdspl, Ctdspl2, Cth, Cthrc1, Ctla2a, Ctla2b, Ctnna1, Ctnna3, Ctnnb1,
Ctnnbl1, Ctps1, Ctps2, Ctr9, Ctsa, Ctsc, Ctsd, Ctse, Ctsg, Ctsll3, Ctso, Ctsr, Ctss, Ctsz, Cttn, Cttnbp2, Cttnbp2nl, Ctu2, Ctxn1, Cuedc1, Cuedc2, Cul1, Cul2, Cul3, Cul4a,
Cul4b, Cul5, Cul7, Cul9, Cuta, Cutal, Cutc, Cux1, Cux2, Cwc15, Cwc22, Cwc25, Cwc27, Cwf19l1, Cwh43, Cx3cl1, Cx3cr1, Cxcl10, Cxcl11, Cxcr1, Cxxc1, Cxxc4, Cxxc5, Cyb561, Cyb561a3,
Cyb561d1, Cyb561d2, Cyb5a, Cyb5b, Cyb5d1, Cyb5d2, Cyb5r1, Cyb5r3, Cyb5r4, Cyb5rl, Cyba, Cybb, Cybc1, Cyc1, Cycs, Cyct, Cyfip1, Cyfip2, Cygb, Cyhr1, Cyp11a1, Cyp17a1, Cyp1a2, Cyp1b1, Cyp20a1,
Cyp24a1, Cyp2ab1, Cyp2d22, Cyp2j11, Cyp2j13, Cyp2s1, Cyp2t4, Cyp2u1, Cyp2w1, Cyp46a1, Cyp4b1, Cyp4f15, Cyp4f16, Cyp4f18, Cyp4v3, Cyp4x1, Cyp51, Cypt3, Cyren, Cyrib, Cys1, Cysrt1, Cyth1, Cyth2, Cyth3,
Cyth4, Cytip, Cytl1, Czib, D16Ertd472e, D17H6S53E, D2hgdh, D3Ertd751e, D430041D05Rik, D5Ertd579e, D630044L22Rik, D630045J12Rik, D7Ertd443e, D8Ertd738e, D930048N14Rik, Daam1, Daam2, Dab1, Dab2ip, Dact1, Dad1, Dag1, Daglb, Dalrd3, Dao,
Dap, Dap3, Dapk2, Dapk3, Dapp1, Dars1, Dars2, Dazap1, Dazap2, Dazl, Dbil5, Dbn1, Dbndd2, Dbnl, Dbp, Dbr1, Dbt, Dbx2, Dcaf10, Dcaf11, Dcaf12, Dcaf13, Dcaf17, Dcaf5, Dcaf6,
Dcaf7, Dcaf8, Dcakd, Dcbld2, Dcc, Dcdc2b, Dchs1, Dck, Dclk1, Dclk2, Dclre1a, Dclre1c, Dcp1a, Dcp1b, Dcph1, Dcst1, Dct, Dctn1, Dctn2, Dctn3, Dctn4, Dctn5, Dctn6, Dcun1d1, Dcun1d3,
Dcun1d4, Dcun1d5, Dcxr, Dda1, Ddah1, Ddah2, Ddb1, Ddb2, Ddc, Ddhd1, Ddhd2, Ddi2, Ddias, Ddit3, Ddit4, Ddost, Ddr1, Ddr2, Ddrgk1, Ddx10, Ddx19a, Ddx19b, Ddx20, Ddx21, Ddx23,
Ddx24, Ddx27, Ddx28, Ddx31, Ddx39a, Ddx39b, Ddx3x, Ddx41, Ddx42, Ddx46, Ddx47, Ddx49, Ddx50, Ddx51, Ddx52, Ddx54, Ddx55, Ddx56, Ddx59, Ddx6, Ddx60, Deaf1, Decr1, Decr2, Dedd2,
Def6, Def8, Defb13, Defb19, Defb21, Defb22, Defb26, Defb28, Defb33, Defb38, Defb39, Defb4, Defb42, Defb45, Defb5, Defb50, Defb52, Degs1, Dek, Dele1, Dennd10, Dennd11, Dennd1a, Dennd1b, Dennd1c,
Dennd2a, Dennd2b, Dennd2c, Dennd2d, Dennd3, Dennd4a, Dennd4b, Dennd4c, Dennd5a, Dennd6a, Dennd6b, Denr, Depdc1a, Depdc1b, Depp1, Deptor, Dera, Derl1, Derl2, Derl3, Derpc, Desi1, Desi2, Det1, Dexi,
Dffa, Dffb, Dgat1, Dgat2, Dgka, Dgkb, Dgkd, Dgke, Dgkg, Dgkh, Dgki, Dgkq, Dgkz, Dglucy, Dguok, Dhcr24, Dhcr7, Dhdds, Dhdh, Dhodh, Dhps, Dhrs1, Dhrs11, Dhrs13, Dhrs3,
Dhrs7, Dhrs9, Dhtkd1, Dhx15, Dhx16, Dhx30, Dhx32, Dhx33, Dhx35, Dhx37, Dhx38, Dhx40, Dhx58, Dhx8, Dhx9, Diablo, Diaph1, Diaph3, Dicer1, Dido1, Dimt1, Dip2a, Dip2b, Dip2c, Dipk1a,
Dipk1b, Dipk1c, Dipk2b, Dis3, Dis3l, Dis3l2, Disp1, Disp3, Dixdc1, Dkk4, Dlat, Dlc1, Dld, Dlec1, Dlg1, Dlg2, Dlg4, Dlg5, Dlgap1, Dlgap3, Dlgap4, Dlgap5, Dll1, Dll3, Dll4,
Dlst, Dlx1, Dmac1, Dmac2, Dmac2l, Dmap1, Dmgdh, Dmkn, Dmpk, Dmtf1, Dmwd, Dmxl1, Dmxl2, Dna2, Dnaaf1, Dnaaf11, Dnaaf19, Dnaaf4, Dnaaf5, Dnah1, Dnah10, Dnah14, Dnah17, Dnah6, Dnah7a,
Dnah7b, Dnai1, Dnai2, Dnai4, Dnaja1, Dnaja2, Dnaja3, Dnaja4, Dnajb1, Dnajb11, Dnajb12, Dnajb13, Dnajb14, Dnajb2, Dnajb4, Dnajb5, Dnajb6, Dnajb9, Dnajc1, Dnajc10, Dnajc11, Dnajc12, Dnajc13, Dnajc14, Dnajc17,
Dnajc18, Dnajc19, Dnajc2, Dnajc21, Dnajc22, Dnajc25, Dnajc27, Dnajc3, Dnajc30, Dnajc4, Dnajc5, Dnajc6, Dnajc7, Dnajc8, Dnajc9, Dnal4, Dnali1, Dnase1l1, Dnase1l3, Dnase2a, Dnd1, Dnhd1, Dnlz, Dnm1, Dnm2,
Dnm3, Dnmt1, Dnmt3a, Dnmt3b, Dnmt3l, Dnpep, Dnph1, Dnttip1, Dnttip2, Dock1, Dock10, Dock11, Dock2, Dock4, Dock7, Dock8, Dock9, Dohh, Dok2, Dok3, Dolk, Dolpp1, Dop1a, Dot1l, Dpcd,
Dpep2, Dpf1, Dpf2, Dph1, Dph2, Dph3, Dph5, Dph6, Dpm1, Dpm2, Dpm3, Dpp3, Dpp6, Dpp7, Dpp8, Dpp9, Dpy19l1, Dpy19l2, Dpy19l4, Dpy30, Dpyd, Dpysl2, Dpysl4, Dpysl5, Dr1,
Dram1, Dram2, Drap1, Drc10, Drc11, Drc3, Drc8, Drd1, Drd5, Drg1, Drg2, Drgx, Drosha, Dsc2, Dscam, Dscc1, Dsel, Dst, Dstn, Dstyk, Dtd2, Dtl, Dtnb, Dtwd1, Dtwd2,
Dtx1, Dtx2, Dtx3l, Dtymk, Duox2, Dus1l, Dus2, Dus3l, Dus4l, Dusp1, Dusp10, Dusp11, Dusp12, Dusp13, Dusp16, Dusp19, Dusp2, Dusp26, Dusp3, Dusp4, Dusp5, Dusp6, Dusp7, Dut, Dux

Transcription factor: Tal1 (T cell acute lymphocytic leukemia 1)
